GO term: metaphase/anaphase transition of mitotic cell cycle
Species: Mus musculus
Database: Gene Ontology annotations
Description: The cell cycle process in which a cell progresses from metaphase to anaphase during mitosis, triggered by the activation of the anaphase promoting complex by Cdc20/Sleepy homolog which results in the degradation of Securin.
Identifier: GO:0007091
Synonyms: metaphase/anaphase transition by anaphase-promoting complex-dependent proteasomal ubiquitin-dependent protein catabolic process; mitotic metaphase/anaphase transition
Parent terms: is a mitotic cell cycle phase transition; is a metaphase/anaphase transition of cell cycle
Aspect: biological process
Evidence codes: IBA biological aspect of ancestor; IGI genetic interaction; IMP mutant phenotype; ISO sequence orthology

Genes annotated directly (7):
- Anapc2 (anaphase promoting complex subunit 2): involved in, IBA
- Anapc1 (anaphase promoting complex subunit 1): involved in, IBA
- Apc (APC, WNT signaling pathway regulator): acts upstream of or within, IGI with Bub1b (occurs in hematopoietic stem cell) PMID:15767571; IGI with Bub1b (occurs in epithelial cell; occurs in small intestine) PMID:15767571; IMP (occurs in hematopoietic stem cell) PMID:15767571; IMP (occurs in epithelial cell; occurs in small intestine) PMID:15767571; 1 more
- Tacc3 (transforming, acidic coiled-coil containing protein 3): involved in, ISO
- Cit (citron): acts upstream of or within, IMP PMID:12764032
- Bub1b (BUB1B, mitotic checkpoint serine/threonine kinase): acts upstream of or within, IGI with Apc (occurs in hematopoietic stem cell) PMID:15767571; IGI with Apc (occurs in epithelial cell; occurs in small intestine) PMID:15767571
- Cdc27 (cell division cycle 27): acts upstream of or within, ISO | involved in, IBA
